Organism: Mus musculus
Source: TFLink, small- and large-scale evidence (part 3 of 4)

Targets, continued:
Mlh3, Mlip, Mlkl, Mllt1, Mllt10, Mllt11, Mllt3, Mllt6, Mlx, Mlxip, Mmaa, Mmab, Mmachc, Mmadhc, Mmd, Mmgt1, Mmgt2, Mmp10, Mmp12, Mmp13, Mmp17, Mmp19, Mmp1a, Mmp1b, Mmp25,
Mmp27, Mmp28, Mmp8, Mmp9, Mms19, Mms22l, Mmut, Mnat1, Mnd1, Mndal, Mnmip1, Mns1, Mnt, Moap1, Mob1a, Mob1b, Mob2, Mob3a, Mob3b, Mob3c, Mob4, Mocos, Mocs1, Mocs2, Mocs3,
Mogat1, Mogs, Mon1a, Mon1b, Mon2, Morc2a, Morc3, Morf4l1, Morf4l2, Morn1, Morn2, Morn3, Morn5, Mospd1, Mospd2, Mospd3, Mov10l1, Mpc1, Mpc2, Mpdu1, Mpg, Mphosph10, Mphosph6, Mphosph8, Mphosph9,
Mplkip, Mpnd, Mpo, Mpp1, Mpp3, Mpp4, Mpp7, Mppe1, Mprip, Mpst, Mpv17, Mpv17l, Mpv17l2, Mpz, Mpzl1, Mpzl2, Mpzl3, Mr1, Mrc1, Mre11a, Mrfap1, Mrgbp, Mrgprd, Mrgpre, Mrgprf,
Mrgprx2, Mri1, Mrm1, Mrm2, Mrm3, Mrnip, Mroh1, Mroh2a, Mroh3, Mroh8, Mrpl1, Mrpl10, Mrpl11, Mrpl12, Mrpl13, Mrpl14, Mrpl15, Mrpl16, Mrpl17, Mrpl18, Mrpl19, Mrpl2, Mrpl20, Mrpl21, Mrpl22,
Mrpl23, Mrpl24, Mrpl27, Mrpl28, Mrpl30, Mrpl32, Mrpl33, Mrpl34, Mrpl35, Mrpl36, Mrpl37, Mrpl38, Mrpl39, Mrpl4, Mrpl40, Mrpl41, Mrpl42, Mrpl43, Mrpl44, Mrpl45, Mrpl46, Mrpl48, Mrpl49, Mrpl50, Mrpl51,
Mrpl52, Mrpl53, Mrpl54, Mrpl55, Mrpl57, Mrpl58, Mrpl9, Mrps10, Mrps11, Mrps12, Mrps14, Mrps15, Mrps16, Mrps17, Mrps18a, Mrps18b, Mrps18c, Mrps2, Mrps21, Mrps22, Mrps23, Mrps24, Mrps26, Mrps27, Mrps28,
Mrps30, Mrps31, Mrps33, Mrps35, Mrps5, Mrps6, Mrps7, Mrps9, Mrrf, Mrs2, Mrtfa, Mrtfb, Mrto4, Ms4a1, Ms4a10, Ms4a14, Ms4a4a, Ms4a4c, Ms4a5, Ms4a6b, Ms4a6c, Ms4a6d, Ms4a7, Ms4a8a, Msantd2,
Msantd3, Msh2, Msh3, Msh4, Msh5, Msh6, Msi2, Msl1, Msl2, Msl3, Msmo1, Msn, Msr1, Msrb1, Msrb2, Mst1r, Mstn, Msto1, Mt-Cyb, Mt1, Mt2, Mta2, Mtap, Mtarc2, Mtbp,
Mtch1, Mtch2, Mtcl2, Mtco1, Mtco2, Mtcp1, Mtdh, Mterf1b, Mterf2, Mterf3, Mterf4, Mtf1, Mtf2, Mtfmt, Mtfr1, Mtfr1l, Mtfr2, Mtg1, Mtg2, Mthfd1, Mthfd1l, Mthfd2, Mthfd2l, Mthfr, Mthfsd,
Mthfsl, Mtif2, Mtln, Mtm1, Mtmr1, Mtmr10, Mtmr11, Mtmr12, Mtmr14, Mtmr2, Mtmr3, Mtmr4, Mtmr6, Mtmr9, Mtnap1, Mtnd1, Mtnd2, Mtnd3, Mtnd4, Mtnd4l, Mtnd5, Mtnd6, Mto1, Mtor, Mtpap,
Mtpn, Mtr, Mtres1, Mtrex, Mtrf1l, Mtrr, Mtss1, Mtss2, Mttp, Mturn, Mtus1, Mtx1, Mtx2, Mtx3, Muc13, Muc15, Muc17, Muc20, Muc4, Mul1, Mus81, Mutyh, Mvb12a, Mvd, Mvk,
Mvp, Mx1, Mx2, Mxd1, Mxd3, Mxd4, Mxi1, Myadm, Myadml2, Mybbp1a, Mybl2, Myc, Mycbp, Mycbp2, Mycbpap, Mycn, Myd88, Mydgf, Myef2, Myg1, Myh10, Myh9, Myl10, Myl12a, Myl12b,
Myl2, Myl3, Myl4, Myl6, Myl6b, Mylk, Mynn, Myo10, Myo18a, Myo18b, Myo19, Myo1a, Myo1b, Myo1c, Myo1d, Myo1e, Myo1f, Myo1g, Myo3a, Myo5a, Myo5b, Myo6, Myo7a, Myo9a, Myo9b,
Myof, Myom2, Myorg, Mypop, Mysm1, Mzt1, Mzt2, N4bp1, N4bp2l1, N4bp2l2, N4bp3, Naa12, Naa15, Naa16, Naa20, Naa25, Naa30, Naa35, Naa38, Naa40, Naa50, Naa60, Naa80, Naaa, Nab1,
Nab2, Nabp1, Nabp2, Naca, Nacad, Nacc1, Nacc2, Nadk, Nadk2, Nadsyn1, Nae1, Naf1, Naga, Nagk, Naglu, Nagpa, Naif1, Naip2, Naip5, Naip6, Nampt, Nanos1, Nanos3, Nanp, Nans,
Nap1l1, Nap1l2, Nap1l4, Napa, Napb, Napepld, Napg, Napsa, Narf, Nars1, Nars2, Nat10, Nat2, Nat8f1, Nat9, Natd1, Nav2, Nav3, Naxd, Naxe, Nbas, Nbea, Nbeal1, Nbeal2, Nbn,
Nbr1, Ncapd2, Ncapg, Ncapg2, Ncaph, Ncaph2, Ncbp1, Ncbp2, Ncbp2as2, Ncbp3, Ncdn, Nceh1, Ncf1, Ncf2, Ncf4, Nck1, Nck2, Nckap1, Nckap1l, Nckap5l, Nckipsd, Ncln, Ncoa1, Ncoa2, Ncoa4,
Ncoa5, Ncoa6, Ncoa7, Ncor2, Ndc1, Ndc80, Nde1, Ndel1, Ndfip1, Ndfip2, Ndn, Ndor1, Ndrg1, Ndrg3, Ndst3, Ndufa1, Ndufa10, Ndufa11, Ndufa12, Ndufa13, Ndufa2, Ndufa3, Ndufa5, Ndufa6, Ndufa7,
Ndufa8, Ndufa9, Ndufab1, Ndufaf1, Ndufaf2, Ndufaf3, Ndufaf4, Ndufaf5, Ndufaf6, Ndufaf7, Ndufaf8, Ndufb10, Ndufb2, Ndufb3, Ndufb4, Ndufb5, Ndufb6, Ndufb7, Ndufb8, Ndufb9, Ndufc1, Ndufc2, Ndufs1, Ndufs2, Ndufs3,
Ndufs4, Ndufs5, Ndufs6, Ndufs7, Ndufs8, Ndufv1, Ndufv2, Ndufv3, Neb, Necap1, Necap2, Nectin1, Nectin2, Nectin4, Nedd1, Nedd4l, Nedd8, Nedd9, Neil1, Neil2, Neil3, Nek1, Nek10, Nek11, Nek2,
Nek3, Nek4, Nek5, Nek6, Nek7, Nek8, Nek9, Nelfa, Nelfb, Nelfcd, Nelfe, Nell2, Nemf, Nemp1, Nemp2, Net1, Neu1, Neu2, Neu3, Neurl1a, Neurl2, Neurl3, Neurl4, Nexn, Nf1,
Nf2, Nfam1, Nfat5, Nfatc2, Nfatc2ip, Nfatc3, Nfe2l1, Nfe2l2, Nfia, Nfic, Nfil3, Nfix, Nfkb1, Nfkb2, Nfkbia, Nfkbib, Nfkbid, Nfkbie, Nfkbil1, Nfkbiz, Nfrkb, Nfs1, Nfx1, Nfya, Nfyb,
Nfyc, Ngdn, Ngly1, Ngrn, Nhej1, Nherf1, Nherf2, Nhlrc1, Nhlrc2, Nhlrc3, Nhp2, Nhsl1, Niban1, Niban2, Niban3, Nicn1, Nif3l1, Nim1k, Nin, Ninj1, Ninj2, Ninl, Nip7, Nipa2, Nipal1,
Nipal2, Nipal3, Nipbl, Nipsnap1, Nipsnap2, Nipsnap3b, Nisch, Nit1, Nit2, Nkap, Nkapd1, Nkapl, Nkg7, Nkiras1, Nkiras2, Nkrf, Nktr, Nle1, Nlgn2, Nlk, Nln, Nlrc4, Nlrp10, Nlrp12, Nlrp1a,
Nlrp1b, Nlrp3, Nlrp4b, Nlrp9b, Nlrx1, Nmbr, Nmd3, Nme1, Nme2, Nme3, Nme6, Nme7, Nme8, Nmi, Nmnat1, Nmnat2, Nmnat3, Nmral1, Nmrk1, Nmrk2, Nmt1, Nmt2, Nnmt, Nnt, Noa1,
Noazfp, Nob1, Noc2l, Noc3l, Noc4l, Noct, Nod1, Nod2, Nol10, Nol11, Nol12, Nol4l, Nol6, Nol7, Nol8, Nol9, Nolc1, Nom1, Nomo1, Nono, Nop14, Nop16, Nop2, Nop53, Nop56,
Nop58, Nop9, Nopchap1, Nos1ap, Nos2, Nosip, Nostrin, Notch1, Notch4, Notum, Nox1, Noxa1, Noxo1, Npas2, Npat, Npc1, Npc2, Npcd, Npdc1, Npepps, Nphp1, Nphp3, Nphp4, Nploc4, Npm1,
Nppc, Npr1, Npr2, Nprl2, Nprl3, Nps, Nptn, Nptx1, Npw, Npy, Npy2r, Nr0b2, Nr1d1, Nr1d2, Nr1h2, Nr1h3, Nr1h4, Nr2c1, Nr2c2, Nr2c2ap, Nr2e3, Nr2f1, Nr2f6, Nr3c2, Nr4a1,
Nr4a2, Nr4a3, Nr6a1, Nrap, Nras, Nrbf2, Nrbp1, Nrdc, Nrde2, Nrf1, Nrg4, Nrip1, Nrip3, Nrm, Nrp1, Nrp2, Nrros, Nrxn1, Nrxn2, Nsa2, Nsd1, Nsd2, Nsd3, Nsdhl, Nsf,
Nsfl1c, Nsl1, Nsmaf, Nsmce1, Nsmce2, Nsmce3, Nsmce4a, Nsmf, Nsrp1, Nsun2, Nsun3, Nsun4, Nsun5, Nsun6, Nsun7, Nt5c, Nt5c2, Nt5c3, Nt5c3b, Nt5dc1, Nt5dc3, Ntan1, Ntaq1, Nthl1, Ntmt1,
Ntn3, Ntng2, Ntpcr, Nuak1, Nub1, Nubp1, Nubp2, Nubpl, Nucb1, Nucb2, Nucks1, Nucleolin, Nudc, Nudcd2, Nudcd3, Nudt1, Nudt13, Nudt16, Nudt16l1, Nudt17, Nudt18, Nudt19, Nudt2, Nudt21, Nudt3,
Nudt4, Nudt5, Nudt6, Nudt7, Nudt8, Nudt9, Nuf2, Nufip1, Nufip2, Nuggc, Numa1, Numb, Numbl, Nup107, Nup133, Nup153, Nup155, Nup188, Nup205, Nup210, Nup214, Nup35, Nup37, Nup42, Nup43,
Nup50, Nup54, Nup58, Nup85, Nup88, Nup93, Nupr1, Nupr2, Nus1, Nusap1, Nutf2, Nutm1, Nvl, Nwd1, Nxf1, Nxn, Nxpe3, Nxpe5, Nxph1, Nxph3, Nxt1, Nxt2, Nyap1, Oacyl, Oaf,
Oard1, Oas1a, Oas1b, Oas1c, Oas1g, Oas2, Oas3, Oasl1, Oasl2, Oat, Oaz1, Oaz2, Obi1, Oc90, Ocel1, Ociad1, Ocln, Ocrl, Odad1, Odad3, Odad4, Odc1, Odf2, Odf2l, Odr4,
Ofd1, Oga, Ogdh, Ogfod1, Ogfod2, Ogfod3, Ogfr, Ogfrl1, Ogg1, Ogn, Ogt, Oip5, Oit3, Ola1, Olfm1, Olfm5, Olfml2b, Olfml3, Olig2, Olr1, Oma1, Oog4, Oosp1, Oosp3, Opa1,
Opa3, Ophn1, Oplah, Opn3, Oprl1, Optn, Or10a5, Or10aa1, Or10ad1, Or10ag54, Or10al7, Or11g25, Or11i1, Or12j5, Or12k7, Or13p8, Or14c46, Or14j10, Or1e1c, Or1l4b, Or1p1, Or1s2, Or2a51, Or2ag2b, Or2b11,
Or2n1b, Or2v1, Or2w1, Or2y1g, Or3a4, Or4a15, Or4a47, Or4a74, Or4a81, Or4b1d, Or4c11, Or4f14, Or4q3, Or4x6, Or51a25, Or51a43, Or51r1, Or52e4, Or52h2, Or52n2c, Or52n4, Or55b4, Or5a1, Or5au1, Or5b112,
Or5b24, Or5d37, Or5p4, Or5t16, Or5v1, Or6b3, Or6c33, Or7d11, Or7g29, Or7g35, Or8b12i, Or8b3b, Or8c8, Or8g27, Or8g37, Or8k38, Or9a4, Or9a7, Or9m1b, Or9s15, Orai1, Orai2, Orai3, Orc1, Orc2,
Orc3, Orc4, Orc5, Orc6, Orm1, Orm2, Ormdl1, Ormdl2, Ormdl3, Os9, Osbp, Osbp2, Osbpl10, Osbpl11, Osbpl1a, Osbpl2, Osbpl3, Osbpl5, Osbpl7, Osbpl8, Osbpl9, Oscp1, Oser1, Osgep, Osgepl1,
Osgin1, Osgin2, Osm, Osmr, Ost4, Ostc, Ostf1, Ostm1, Otc, Otogl, Otop1, Otop3, Otos, Otp, Otub1, Otub2, Otud1, Otud3, Otud4, Otud5, Otud6b, Otud7b, Otulin, Otulinl, Ovca2,
Ovgp1, Oxa1l, Oxct1, Oxld1, Oxnad1, Oxr1, Oxsm, Oxsr1, P2rx1, P2rx4, P2rx5, P2rx6, P2rx7, P2ry1, P2ry10b, P2ry12, P2ry13, P2ry14, P2ry2, P2ry6, P3h1, P3h4, P4ha1, P4ha2, P4hb,
Pa2g4, Pabir1, Pabir2, Pabpc1, Pabpc1l, Pabpc2, Pabpc4, Pabpn1, Pacc1, Pacrg, Pacrgl, Pacs1, Pacs2, Pacsin2, Padi1, Padi2, Padi3, Paf1, Pafah1b1, Pafah1b2, Pafah1b3, Pafah2, Pag1, Pagr1a, Pagr1b,
Paics, Paip2, Paip2b, Pak1, Pak1ip1, Pak2, Pak4, Pak6, Palb2, Pald1, Palld, Palm, Palm3, Palmd, Pals1, Pals2, Pam, Pam16, Pan2, Pan3, Pank1, Pank2, Pank3, Pank4, Panx1,
Paox, Papln, Papola, Papolg, Pappa2, Papss1, Paqr3, Paqr4, Paqr5, Paqr7, Paqr8, Pard3, Pard6a, Pard6b, Parg, Park7, Parl, Parn, Parp10, Parp11, Parp12, Parp14, Parp16, Parp2, Parp3,
Parp4, Parp6, Parp8, Parp9, Parpbp, Pars2, Parva, Parvb, Parvg, Pask, Pate2, Patj, Patl1, Patz1, Pawr, Pax6, Paxbp1, Paxip1, Paxx, Pbdc1, Pbk, Pbld1, Pbld2, Pbrm1, Pbx1,
Pbx2, Pbx3, Pbx4, Pcbd2, Pcbp1, Pcbp2, Pcbp3, Pcbp4, Pcca, Pccb, Pcdh1, Pcdh17, Pcdh7, Pcdhga12, Pcdhga8, Pcdhgb5, Pcdhgc3, Pcdhgc5, Pced1a, Pcf11, Pcgf1, Pcgf3, Pcgf5, Pcgf6, Pcid2,
Pcif1, Pck1, Pck2, Pclaf, Pcm1, Pcmt1, Pcmtd1, Pcna, Pcnp, Pcnt, Pcnx3, Pcnx4, Pcp4l1, Pcsk4, Pcsk7, Pctp, Pcx, Pcyox1, Pcyox1l, Pcyt1a, Pcyt2, Pdap1, Pdcd1, Pdcd10, Pdcd11,
Pdcd2, Pdcd2l, Pdcd4, Pdcd5, Pdcd6, Pdcd6ip, Pdcd7, Pdcl3, Pde10a, Pde12, Pde1b, Pde3b, Pde4a, Pde4b, Pde4c, Pde4d, Pde4dip, Pde5a, Pde6d, Pde7a, Pde7b, Pde8a, Pde8b, Pde9a, Pdf,
Pdgfa, Pdgfb, Pdgfc, Pdgfra, Pdgfrb, Pdha1, Pdhb, Pdhx, Pdia3, Pdia4, Pdia5, Pdia6, Pdik1l, Pdk1, Pdk2, Pdk3, Pdlim2, Pdlim4, Pdlim5, Pdlim7, Pdp1, Pdp2, Pdpk1, Pdpn, Pdpr,
Pdrg1, Pds5a, Pds5b, Pdss1, Pdss2, Pdx1, Pdxdc1, Pdxk, Pdxp, Pdzd7, Pdzd8, Pdzd9, Pdzk1, Pdzk1ip1, Pea15a, Peak1, Pecam1, Pecr, Peds1, Pef1, Peli1, Peli3, Pelo, Pelp1, Pemt,
Penk, Pepd, Pepf, Per1, Per2, Per3, Perp, Pes1, Pet100, Pet117, Pex1, Pex10, Pex11a, Pex11b, Pex11g, Pex12, Pex13, Pex14, Pex16, Pex19, Pex26, Pex3, Pex5, Pex6, Pex7,
Pf4, Pfas, Pfdn1, Pfdn2, Pfdn4, Pfdn5, Pfdn6, Pfkfb1, Pfkfb2, Pfkfb3, Pfkfb4, Pfkl, Pfkm, Pfkp, Pfn1, Pfn4, Pgam1, Pgap1, Pgap2, Pgap3, Pgap6, Pgbd5, Pgd, Pgf, Pgghg,
Pggt1b, Pgk1, Pgls, Pgm1, Pgm2, Pgm2l1, Pgm3, Pgp, Pgpep1, Pgrmc2, Pgs1, Phactr2, Phactr3, Phactr4, Phax, Phb1, Phb2, Phc2, Phc3, Pheta1, Pheta2, Phf1, Phf10, Phf11, Phf11a,
Phf11b, Phf11c, Phf12, Phf13, Phf14, Phf19, Phf2, Phf20, Phf20l1, Phf21a, Phf21b, Phf23, Phf24, Phf3, Phf5a, Phf6, Phf7, Phf8, Phgr1, Phip, Phka1, Phka2, Phkb, Phlda1, Phlda2,
Phlda3, Phldb1, Phldb2, Phldb3, Phlpp1, Phlpp2, Phospho1, Phospho2, Phox2b, Phpt1, Phrf1, Phtf1, Phtf2, Phxr2, Phxr4, Phyh, Phyhd1, Phyhip, Phykpl, Pi16, Pi4k2a, Pi4ka, Pi4kb, Pianp, Pias1,
Pias2, Pias3, Pias4, Picalm, Pick1, Pid1, Pierce2, Piezo1, Piezo2, Pif1, Piga, Pigb, Pigc, Pigf, Pigg, Pigh, Pigk, Pigl, Pigm, Pign, Pigo, Pigp, Pigq, Pigs, Pigt,
Pigu, Pigv, Pigw, Pigx, Pigyl, Pigz, Pih1d1, Pih1d2, Pik3ap1, Pik3c2a, Pik3c2b, Pik3c2g, Pik3c3, Pik3ca, Pik3cb, Pik3cd, Pik3cg, Pik3ip1, Pik3r1, Pik3r2, Pik3r3, Pik3r4, Pik3r5, Pik3r6, Pikfyve,
Pilra, Pilrb1, Pilrb2, Pim2, Pim3, Pimreg, Pin1, Pin4, Pink1, Pinlyp, Pinx1, Pip4k2a, Pip4k2b, Pip4k2c, Pip4p1, Pip5k1a, Pip5k1c, Pip5kl1, Pipox, Pir, Pira13, Pirb, Pisd, Pithd1, Pitpna,
Pitpnb, Pitpnc1, Pitpnm1, Pitpnm3, Pitrm1, Piwil4, Pja1, Pja2, Pjvk, Pkd1, Pkd1l1, Pkd2, Pkd2l2, Pkdcc, Pkhd1, Pkia, Pkib, Pkig, Pkm, Pkmyt1, Pkn1, Pkn2, Pkn3, Pknox1, Pkp2,
Pkp3, Pkp4, Pla1a, Pla2g10, Pla2g12a, Pla2g15, Pla2g2e, Pla2g3, Pla2g4a, Pla2g4b, Pla2g4f, Pla2g5, Pla2g6, Pla2g7, Plaa, Plaat3, Plaat5, Plac1, Plag1, Plagl1, Plagl2, Plat, Plau, Plaur, Plbd2,
Plcb1, Plcb2, Plcb3, Plcb4, Plcd1, Plcd3, Plcg1, Plcg2, Plch1, Plcxd2, Plcxd3, Pld1, Pld2, Pld3, Pld4, Plec, Plek, Plek2, Plekha1, Plekha2, Plekha3, Plekha4, Plekha5, Plekha6, Plekha8,
Plekhb1, Plekhb2, Plekhf1, Plekhf2, Plekhg1, Plekhg2, Plekhg3, Plekhh1, Plekhh3, Plekhj1, Plekhm1, Plekhm2, Plekhm3, Plekho1, Plekho2, Plet1, Plg, Plgrkt, Plin1, Plin2, Plin3, Plin5, Plk1, Plk2, Plk3,
Plk4, Plod1, Plod3, Plp2, Plpbp, Plpp1, Plpp2, Plpp3, Plpp5, Plpp6, Plpp7, Plppr2, Plppr3, Plppr4, Plrg1, Pls1, Plscr1, Plscr1l1, Plscr3, Plscr4, Pltp, Plxna1, Plxna2, Plxna3, Plxnb3,
Plxnc1, Plxnd1, Pm20d1, Pmaip1, Pmepa1, Pml, Pmm1, Pmm2, Pmp22, Pmpca, Pmpcb, Pms1, Pms2, Pmvk, Pnisr, Pnkd, Pnkp, Pnn, Pno1, Pnp, Pnp2, Pnpla2, Pnpla3, Pnpla7, Pnpla8,
Pnpo, Pnpt1, Pnrc1, Pnrc2, Poc1a, Poc1b, Poc5, Podnl1, Pofut1, Pofut2, Pofut4, Pogk, Poglut1, Poglut2, Pogz, Pola1, Pola2, Polb, Pold1, Pold2, Pold3, Pold4, Poldip2, Poldip3, Pole,
Pole2, Pole3, Pole4, Polg, Polg2, Polh, Poli, Polk, Poll, Polm, Poln, Polq, Polr1a, Polr1b, Polr1c, Polr1d, Polr1e, Polr1f, Polr1g, Polr1h, Polr1has, Polr2a, Polr2b, Polr2d, Polr2e,
Polr2f, Polr2g, Polr2h, Polr2i, Polr2j, Polr2k, Polr2l, Polr2m, Polr3a, Polr3b, Polr3c, Polr3d, Polr3e, Polr3f, Polr3g, Polr3gl, Polr3h, Polr3k, Polrmt, Pom121, Pom121l2, Pomgnt1, Pomk, Pomp, Pomt1,
Pomt2, Pon2, Pon3, Pop1, Pop4, Pop5, Pop7, Popdc2, Por, Pot1a, Pot1b, Pou2af3, Pou2f1, Pou2f2, Pou3f1, Pou4f1, Pou6f1, Ppa1, Ppa2, Ppan, Ppara, Ppard, Ppargc1a, Ppargc1b, Ppat,
Ppcdc, Ppcs, Ppdpf, Ppef2, Ppfia1, Ppfia3, Ppfia4, Ppfibp1, Ppfibp2, Pphln1, Ppia, Ppib, Ppid, Ppie, Ppif, Ppig, Ppih, Ppil1, Ppil2, Ppil3, Ppil4, Ppip5k1, Ppip5k2, Ppm1a, Ppm1b,
Ppm1d, Ppm1e, Ppm1f, Ppm1g, Ppm1h, Ppm1k, Ppm1l, Ppm1m, Ppme1, Ppox, Ppp1ca, Ppp1cb, Ppp1cc, Ppp1r10, Ppp1r11, Ppp1r12a, Ppp1r12b, Ppp1r12c, Ppp1r13b, Ppp1r13l, Ppp1r14b, Ppp1r15a, Ppp1r15b, Ppp1r16a, Ppp1r16b,
Ppp1r18, Ppp1r2, Ppp1r21, Ppp1r26, Ppp1r35, Ppp1r36, Ppp1r37, Ppp1r3b, Ppp1r3c, Ppp1r3d, Ppp1r3e, Ppp1r3f, Ppp1r3g, Ppp1r7, Ppp1r8, Ppp1r9a, Ppp1r9b, Ppp2ca, Ppp2cb, Ppp2r1a, Ppp2r1b, Ppp2r2a, Ppp2r2d, Ppp2r3a, Ppp2r3c,
Ppp2r3d, Ppp2r5a, Ppp2r5b, Ppp2r5c, Ppp2r5d, Ppp2r5e, Ppp3ca, Ppp3cb, Ppp3cc, Ppp3r1, Ppp4c, Ppp4r1, Ppp4r2, Ppp4r3a, Ppp4r3b, Ppp4r4, Ppp5c, Ppp6c, Ppp6r1, Ppp6r3, Pprc1, Ppt1, Ppt2, Pptc7, Pqbp1,
Pradc1, Praf2, Prag1, Pram1, Pramel12, Prc1, Prcc, Prcp, Prdm1, Prdm10, Prdm11, Prdm15, Prdm2, Prdm4, Prdm5, Prdm9, Prdx1, Prdx2, Prdx3, Prdx4, Prdx5, Prdx6, Preb, Prelid1, Prelid2,
Prelid3a, Prelid3b, Prep, Prepl, Prex1, Prickle4, Prim1, Prim2, Primpol, Prkaa1, Prkaa2, Prkab1, Prkab2, Prkaca, Prkacb, Prkag1, Prkag2, Prkar1a, Prkar1b, Prkar2a, Prkar2b, Prkca, Prkcb, Prkcd, Prkce,
Prkch, Prkci, Prkcq, Prkcsh, Prkd2, Prkd3, Prkdc, Prkn, Prkra, Prkrip1, Prkx, Prmt2, Prmt3, Prmt5, Prmt6, Prmt7, Prmt9, Prn, Prnp, Prob1, Procr, Prodh, Prok2, Prorp, Prorsd1,
Pros1, Proser1, Proser3, Prpf18, Prpf19, Prpf3, Prpf31, Prpf38a, Prpf38b, Prpf39, Prpf4, Prpf40a, Prpf40b, Prpf4b, Prpf6, Prpf8, Prps1, Prps1l3, Prpsap1, Prpsap2, Prr11, Prr12, Prr13, Prr14, Prr14l,
Prr15, Prr3, Prr30, Prr5, Prr5l, Prrc1, Prrc2a, Prrc2c, Prrg2, Prrg4, Prrt1, Prrt2, Prss16, Prss2, Prss23, Prss27, Prss34, Prss36, Prss46, Prss50, Prtg, Prune1, Prx, Prxl2a, Prxl2b,
Prxl2c, Psap, Psat1, Psd2, Psd3, Psd4, Psen1, Psen2, Psenen, Psg16, Psip1, Pskh1, Psma1, Psma2, Psma3, Psma4, Psma5, Psma6, Psma7, Psmb1, Psmb10, Psmb2, Psmb3, Psmb4, Psmb5,
Psmb6, Psmb7, Psmb8, Psmb9, Psmc1, Psmc2, Psmc3, Psmc3ip, Psmc4, Psmc5, Psmc6, Psmd1, Psmd11, Psmd12, Psmd13, Psmd14, Psmd2, Psmd3, Psmd4, Psmd5, Psmd6, Psmd8, Psmd9, Psme1, Psme2,
Psme3, Psme3ip1, Psme4, Psmf1, Psmg1, Psmg2, Psmg3, Psmg4, Pspc1, Psph, Psrc1, Pstk, Pstpip1, Ptafr, Ptbp1, Ptbp2, Ptbp3, Ptcd1, Ptcd2, Ptcd3, Ptch1, Ptch2, Ptchd1as, Ptdss1, Ptdss2,
Pten, Pter, Ptger1, Ptger2, Ptger4, Ptges, Ptges2, Ptges3, Ptges3l, Ptgir, Ptgr2, Ptgr3, Ptgs1, Ptgs2, Ptk2, Ptk2b, Ptma, Ptov1, Ptp4a1, Ptp4a2, Ptp4a3, Ptpa, Ptpdc1, Ptpn1, Ptpn11,
Ptpn12, Ptpn13, Ptpn18, Ptpn2, Ptpn21, Ptpn22, Ptpn23, Ptpn3, Ptpn4, Ptpn5, Ptpn6, Ptpn7, Ptpra, Ptprc, Ptpre, Ptprj, Ptprk, Ptpro, Ptprr, Ptprs, Ptpru, Ptrh1, Ptrh2, Pts, Pttg1,
Pttg1ip, Puf60, Pum1, Pum2, Pum3, Pura, Purb, Purg, Pus1, Pus10, Pus3, Pus7, Pus7l, Pusl1, Pvr, Pwp1, Pwp2, Pwwp2a, Pwwp2b, Pwwp3a, Pxdc1, Pxdn, Pxk, Pxmp2, Pxmp4,
Pxn, Pxylp1, Pycard, Pycr1, Pycr2, Pycr3, Pygb, Pygl, Pygm, Pygo2, Pym1, Pyroxd1, Pyroxd2, Pyurf, Qars1, Qdpr, Qki, Qpctl, Qrich1, Qrich2, Qser1, Qsox1, Qsox2, Qtgal, Qtman,
Qtrt1, Qtrt2, R3hcc1, R3hcc1l, R3hdm1, R3hdm2, R3hdm4, Rab10, Rab11a, Rab11b, Rab11fip1, Rab11fip2, Rab11fip3, Rab12, Rab13, Rab14, Rab15, Rab18, Rab1a, Rab1b, Rab21, Rab22a, Rab23, Rab24, Rab25,
Rab26, Rab27a, Rab27b, Rab28, Rab29, Rab2a, Rab2b, Rab30, Rab31, Rab32, Rab33b, Rab34, Rab35, Rab36, Rab39b, Rab3a, Rab3d, Rab3gap1, Rab3gap2, Rab3il1, Rab3ip, Rab40c, Rab42, Rab43, Rab44,
Rab4a, Rab4b, Rab5a, Rab5b, Rab5c, Rab5if, Rab6a, Rab6b, Rab7, Rab7b, Rab8a, Rab8b, Rab9, Rabac1, Rabep1, Rabep2, Rabepk, Rabgap1, Rabgap1l, Rabgef1, Rabggta, Rabggtb, Rabif, Rabl2, Rabl3,
Rabl6, Rac1, Rac2, Racgap1, Rack1, Rad1, Rad17, Rad18, Rad21, Rad21l, Rad23a, Rad23b, Rad50, Rad51, Rad51ap1, Rad51ap2, Rad51b, Rad51c, Rad51d, Rad52, Rad54b, Rad54l, Rad54l2, Rad9a, Rad9b,
Radil, Rae1, Raet1d, Raf1, Rai1, Rai14, Rala, Ralb, Ralbp1, Ralgapa1, Ralgapa2, Ralgapb, Ralgds, Ralgps2, Raly, Ralyl, Ramac, Ramacl, Ran, Ranbp1, Ranbp10, Ranbp17, Ranbp2, Ranbp3, Ranbp6,
Ranbp9, Rangap1, Rap1a, Rap1b, Rap1gap, Rap1gds1, Rap2a, Rap2c, Rapgef1, Rapgef2, Rapgef3, Rapgef5, Rapgef6, Rapgefl1, Raph1, Rapsn, Rara, Rarb, Rarg, Rarres1, Rars1, Rars2, Rasa1, Rasa2, Rasa3,
Rasa4, Rasal1, Rasal2, Rasal3, Rasd1, Rasd2, Rasef, Rasgef1a, Rasgrf2, Rasgrp2, Rasgrp3, Rasgrp4, Rasl10b, Rasl11a, Rasl11b, Rasl2-9, Rassf1, Rassf2, Rassf3, Rassf4, Rassf5, Rassf6, Rassf7, Rassf8, Raver1,
Rb1, Rb1cc1, Rbak, Rbbp4, Rbbp5, Rbbp6, Rbbp7, Rbbp8, Rbbp9, Rbck1, Rbfa, Rbfox2, Rbfox3, Rbis, Rbks, Rbl1, Rbl2, Rbm10, Rbm11, Rbm12, Rbm12b2, Rbm14, Rbm15, Rbm15b, Rbm17,
Rbm18, Rbm19, Rbm22, Rbm25, Rbm26, Rbm27, Rbm28, Rbm3, Rbm33, Rbm34, Rbm38, Rbm39, Rbm4, Rbm41, Rbm42, Rbm43, Rbm44, Rbm45, Rbm47, Rbm48, Rbm4b, Rbm5, Rbm6, Rbm7, Rbm8a,
Rbms1, Rbms2, Rbms3, Rbmx, Rbmxl2, Rbp4, Rbpj, Rbpms, Rbsn, Rbx1, Rc3h1, Rc3h2, Rcan1, Rcan2, Rcan3, Rcbtb1, Rcbtb2, Rcc1, Rcc1l, Rcc2, Rccd1, Rce1, Rchy1, Rcl1, Rcn2,
Rcor1, Rcor2, Rcor3, Rcsd1, Rdh10, Rdh11, Rdh12, Rdh13, Rdh5, Rdm1, Rec114, Recql, Recql4, Recql5, Reep3, Reep4, Reep5, Reep6, Reg3d, Rela, Relb, Relch, Rell1, Rell2, Reln,
Relt, Rem1, Rem2, Renbp, Repin1, Reps1, Rer1, Rere, Resf1, Rest, Retn, Retreg1, Retreg2, Retreg3, Retsat, Rev1, Rev3l, Rex1bd, Rexo1, Rexo2, Rexo5, Rfc1, Rfc2, Rfc3, Rfc4,
Rfc5, Rfesd, Rffl, Rfk, Rflna, Rflnb, Rfng, Rft1, Rftn1, Rfwd3, Rfx1, Rfx2, Rfx3, Rfx4, Rfx5, Rfx6, Rfx7, Rfxank, Rfxap, Rgcc, Rgl1, Rgl2, Rgmb, Rgp1, Rgs1,
Rgs10, Rgs11, Rgs12, Rgs14, Rgs18, Rgs19, Rgs2, Rgs3, Rgs7bp, Rgs8, Rgs9, Rgs9bp, Rgsl1, Rhbdd1, Rhbdd2, Rhbdd3, Rhbdf2, Rhbdl3, Rhd, Rheb, Rhebl1, Rhno1, Rhoa, Rhob, Rhobtb1,
Rhobtb2, Rhoc, Rhof, Rhog, Rhoh, Rhoj, Rhoq, Rhot1, Rhot2, Rhov, Rhpn1, Rhpn2, Ribc1, Ric1, Ric8a, Ric8b, Rictor, Rida, Rif1, Rigi, Rilp, Rilpl1, Rilpl2, Rin1, Rin2,
Rin3, Ring1, Rint1, Riok1, Riok2, Riok3, Riox1, Riox2, Ripk1, Ripk2, Ripk3, Ripk4, Ripor1, Ripor2, Ripor3, Ripply2, Rit1, Rita1, Rlbp1, Rlf, Rlim, Rmc1, Rmdn1, Rmdn3, Rmi1,
Rmi2, Rmnd1, Rmnd5a, Rmnd5b, Rmp64, Rnase10, Rnase2a, Rnase4, Rnase6, Rnaseh1, Rnaseh2a, Rnaseh2b, Rnaseh2c, Rnasek, Rnasel, Rnaset2a, Rnaset2b, Rnd1, Rnd2, Rnd3, Rnf10, Rnf103, Rnf11, Rnf111, Rnf113a1,
Rnf113a2, Rnf114, Rnf115, Rnf121, Rnf123, Rnf126, Rnf128, Rnf13, Rnf130, Rnf135, Rnf138, Rnf139, Rnf141, Rnf144a, Rnf144b, Rnf145, Rnf146, Rnf148, Rnf149, Rnf150, Rnf157, Rnf166, Rnf167, Rnf168, Rnf169,
Rnf170, Rnf181, Rnf182, Rnf183, Rnf185, Rnf187, Rnf19b, Rnf2, Rnf20, Rnf208, Rnf213, Rnf214, Rnf216, Rnf217, Rnf220, Rnf225, Rnf24, Rnf25, Rnf26, Rnf31, Rnf34, Rnf38, Rnf39, Rnf4, Rnf40,
Rnf41, Rnf43, Rnf44, Rnf5, Rnf6, Rnf7, Rnf8, Rnft1, Rnft2, Rngtt, Rnh1, Rnls, Rnmt, Rnpc3, Rnpep, Rnpepl1, Rnps1, Ro60, Robo2, Robo3, Rock1, Rock2, Rogdi, Rom1, Romo1,
Ropn1l, Rorc, Rp2, Rp9, Rpa1, Rpa3, Rpap2, Rpap3, Rpe, Rpf1, Rpf2, Rpgr, Rpgrip1, Rpgrip1l, Rph3a, Rph3al, Rpia, Rpl10, Rpl10a, Rpl11, Rpl12, Rpl13, Rpl13a, Rpl14, Rpl15,
Rpl17, Rpl18, Rpl18a, Rpl19, Rpl21, Rpl22, Rpl22l1, Rpl23, Rpl23a, Rpl24, Rpl26, Rpl27, Rpl27a, Rpl28, Rpl29, Rpl3, Rpl30, Rpl31, Rpl32, Rpl34, Rpl35, Rpl35a, Rpl36, Rpl36-ps4, Rpl36a,
Rpl37, Rpl37a, Rpl38, Rpl39, Rpl4, Rpl41, Rpl5, Rpl6, Rpl7, Rpl7a, Rpl7l1, Rpl8, Rpl9, Rplp0, Rplp2, Rpn1, Rpn2, Rpp14, Rpp21, Rpp25l, Rpp30, Rpp38, Rpp40, Rprd1a, Rprd1b,
Rprd2, Rps10, Rps11, Rps12, Rps13, Rps14, Rps15, Rps15a, Rps16, Rps17, Rps18, Rps19, Rps19bp1, Rps2, Rps20, Rps21, Rps23, Rps24, Rps25, Rps26, Rps27, Rps27a, Rps27l, Rps28, Rps29,
Rps3, Rps3a1, Rps4x, Rps5, Rps6, Rps6ka1, Rps6ka2, Rps6ka3, Rps6ka4, Rps6ka5, Rps6kb1, Rps6kb2, Rps6kc1, Rps7, Rps8, Rps9, Rpsa, Rptor, Rpusd1, Rpusd2, Rpusd3, Rpusd4, Rrad, Rraga, Rragb,
Rragc, Rragd, Rras, Rrbp1, Rreb1, Rrm1, Rrm2, Rrm2b, Rrn3, Rrp1, Rrp12, Rrp15, Rrp1b, Rrp36, Rrp7a, Rrp8, Rrp9, Rrs1, Rsad1, Rsad2, Rsbn1, Rsbn1l, Rsf1, Rsl1, Rsl1d1,
Rsl24d1, Rsph3a, Rsph3b, Rsph4a, Rsph9, Rspry1, Rsrc1, Rsrc2, Rsrp1, Rsu1, Rtbdn, Rtca, Rtcb, Rtel1, Rtf2, Rtkn, Rtkn2, Rtl5, Rtl6, Rtl8b, Rtn2, Rtn3, Rtn4, Rtn4ip1, Rtp4,
Rtraf, Rubcn, Rufy1, Rufy2, Rufy3, Rufy4, Rundc3a, Rundc3b, Runx2, Runx3, Rusc1, Rusc2, Rusf1, Ruvbl1, Ruvbl2, Rwdd1, Rwdd2a, Rwdd3, Rxra, Rxrb, Rxylt1, S100a1, S100a10, S100a11, S100a13,
S100a16, S100a2, S100a3, S100a4, S100a6, S100a8, S100pbp, S1pr1, S1pr2, Saa3, Saal1, Sac3d1, Sack1a, Sack1d, Sack1f, Sack1g, Sacm1l, Sacs, Sae1, Safb, Safb2, Sag, Samd1, Samd10, Samd11,
Samd12, Samd13, Samd15, Samd4, Samd8, Samd9l, Samhd1, Samm50, Samsn1, Samtor, Sanbr, Sap30, Sap30bp, Sapcd2, Sar1a, Sar1b, Saraf, Sardh, Sarm1, Sarnp, Sars1, Sars2, Sart1, Sart3, Sash1,
Sash3, Sass6, Sat1, Sat2, Satb1, Satb2, Sav1, Saxo2, Saxo6, Saysd1, Sbds, Sbf1, Sbf2, Sbk1, Sbk2, Sbno1, Sbno2, Sbsn, Sc5d, Scaf1, Scaf11, Scaf4, Scaf8, Scai, Scamp1,
Scamp2, Scamp3, Scamp4, Scamp5, Scap, Scarb1, Scarb2, Scarf1, Scarf2, Sccpdh, Scd4, Scel, Scfd1, Scfd2, Scg2, Scg3, Scgb1a1, Scgb1b27, Scgb1c1, Schip1, Scimp, Sclt1, Scly, Scmh1, Scml4,
Scn1b, Scn2b, Scn3b, Scnm1, Scnn1a, Scnn1g, Sco1, Sco2, Scoc, Scp2, Scpep1, Scrib, Scrn1, Scrn2, Scrn3, Scrt1, Scrt2, Scube3, Scyl1, Scyl2, Scyl3, Sdad1, Sdc1, Sdc3, Sdc4,
Sdcbp, Sdcbp2, Sdccag8, Sde2, Sdf2, Sdf2l1, Sdf4, Sdha, Sdhaf2, Sdhaf3, Sdhaf4, Sdhb, Sdhc, Sdhd, Sdk2, Sdr39u1, Sdr42e1, Sec11a, Sec11c, Sec13, Sec14l1, Sec14l2, Sec16a, Sec22a, Sec22b,
Sec22c, Sec23a, Sec23b, Sec23ip, Sec24a, Sec24b, Sec24c, Sec24d, Sec31a, Sec61a1, Sec61a2, Sec61b, Sec61g, Sec62, Sec63, Secisbp2, Secisbp2l, Seh1l, Sel1l, Sele, Selenbp1, Selenof, Selenoh, Selenoi, Selenok,
Selenom, Selenon, Selenoo, Selenop, Selenos, Selenot, Selenow, Sell, Selp, Selplg, Sem1, Sema3a, Sema3b, Sema3e, Sema3f, Sema4a, Sema4b, Sema4c, Sema4d, Sema6b, Sema6c, Sema7a, Senp1, Senp2, Senp3,
Senp5, Senp7, Senp8, Sephs1, Sephs2, Sepsecs, Septin10, Septin11, Septin14, Septin2, Septin3, Septin4, Septin7, Septin8, Septin9, Serac1, Serbp1, Serf2, Sergef, Serhl, Serinc1, Serinc3, Serinc4, Serinc5, Serp1,
Serp2, Serpina10, Serpina3a, Serpina3f, Serpina3g, Serpinb10, Serpinb12, Serpinb2, Serpinb6a, Serpinb7, Serpinb8, Serpinb9, Serpinb9c, Serpine1, Serpine2, Serpinf1, Serpini1, Sertad1, Sertad2, Sertad3, Sesn1, Sesn2, Sesn3, Sestd1, Set

Transcription factor: Atf3 (activating transcription factor 3)
